thalamus development
Sus scrofa, Gene Ontology annotations

The process in which the thalamus changes over time, from its initial formation to its mature state.

Identifier: GO:0021794
Parent terms: is a animal gross anatomical part developmental process; part of diencephalon development
Aspect: biological process
Evidence codes: IEA electronic annotation

Genes annotated directly: involved in, IEA (4):
FOXB1, OGDH, PTCHD1, UQCRQ
